# telomeric DNA-containing double minutes formation

Organism: Homo sapiens
Source: Gene Ontology annotations
Aspect: biological process
Evidence codes: IEA electronic annotation; IMP mutant phenotype

A telomere maintenance process that results in the formation of small fragments of circular extrachromosomal DNA elements which contain telomeric DNA. It is speculated that telomeric DNA-containing double minutes are formed through a recombination event between the telomere and chromosome-internal TTAGGG-like sequences. Telomeric DNA-containing double minutes appear as two closely positioned dots in metaphase.

Genes annotated directly (3):
- XRCC1 (X-ray repair cross complementing 1): involved in, IEA
- ERCC1 (ERCC excision repair 1, endonuclease non-catalytic subunit): involved in, IMP PMID:14690602
- ERCC4 (ERCC excision repair 4, endonuclease catalytic subunit): involved in, IMP PMID:14690602

Complexes and other annotated entities (1):
- ERCC1-XPF endonuclease complex: involved in, IMP PMID:14690602

Identifier: GO:0061819
Synonyms: TDMs formation
Parent terms: is a telomere maintenance via recombination
